monoatomic cation transmembrane transport
Bos taurus, Gene Ontology annotations

The process in which a monoatomic cation is transported across a membrane. Monatomic cations (also called simple cations) are positively charged ions consisting of exactly one atom.

Identifier: GO:0098655
Parent terms: is a monoatomic cation transport; is a monoatomic ion transmembrane transport
Child terms with annotated genes: cobalt ion transport (3); mercury ion transport (1); iron ion transmembrane transport (15); copper ion transmembrane transport (6); nickel cation transmembrane transport (2); sodium ion transmembrane transport (131); cadmium ion transmembrane transport (5); calcium ion transmembrane transport (156); manganese ion transmembrane transport (9); zinc ion transmembrane transport (28); potassium ion transmembrane transport (153); proton transmembrane transport (134); silver ion transmembrane transport (1); magnesium ion transmembrane transport (16)
Aspect: biological process
Further genes annotated only to more specific terms: 503
Evidence codes: IBA biological aspect of ancestor; IEA electronic annotation

Genes annotated directly (3):
- CNGA3 (cyclic nucleotide gated channel subunit alpha 3): involved in, IEA; IBA
- TRPM5 (transient receptor potential cation channel subfamily M member 5): involved in, IBA; IEA
- CNGB1 (cyclic nucleotide gated channel subunit beta 1): involved in, IEA; IBA

Genes annotated directly: involved in, IEA (64):
- A0AAF6YHR7
- ANO1 (anoctamin 1)
- ANO10 (anoctamin 10)
- AQP1 (aquaporin 1)
- ASIC2 (acid sensing ion channel subunit 2)
- ASIC3 (acid sensing ion channel subunit 3)
- ATP13A2 (ATPase cation transporting 13A2)
- ATP13A3 (ATPase 13A3)
- ATP13A4 (ATPase 13A4)
- ATP13A5 (ATPase 13A5)
- ATP1A2 (ATPase Na+/K+ transporting subunit alpha 2)
- ATP7B (ATPase copper transporting beta)
- BEST2 (bestrophin 2)
- CALHM1 (calcium homeostasis modulator 1)
- CALHM2 (calcium homeostasis modulator family member 2)
- CALHM3 (calcium homeostasis modulator 3)
- CALHM5 (calcium homeostasis modulator family member 5)
- CALHM6 (calcium homeostasis modulator family member 6)
- CATSPER1 (cation channel sperm associated 1)
- CATSPER2 (cation channel sperm associated 2)
- CATSPER4 (cation channel sperm associated 4)
- CNGB3 (cyclic nucleotide gated channel subunit beta 3)
- GRIN1 (glutamate ionotropic receptor NMDA type subunit 1)
- GRIN2A (glutamate ionotropic receptor NMDA type subunit 2A)
- GRIN2B (glutamate ionotropic receptor NMDA type subunit 2B)
- GRIN2C (glutamate ionotropic receptor NMDA type subunit 2C)
- GRIN2D (glutamate ionotropic receptor NMDA type subunit 2D)
- ITGAE (integrin subunit alpha E)
- KCNJ10 (potassium inwardly rectifying channel subfamily J member 10)
- KCNJ15 (potassium inwardly rectifying channel subfamily J member 15)
- KCNJ16 (potassium inwardly rectifying channel subfamily J member 16)
- KCNJ6 (potassium inwardly rectifying channel subfamily J member 6)
- KCNJ9 (potassium inwardly rectifying channel subfamily J member 9)
- KCNU1 (potassium calcium-activated channel subfamily U member 1)
- MCOLN1 (mucolipin TRP cation channel 1)
- MCOLN2 (mucolipin TRP cation channel 2)
- MCOLN3 (mucolipin TRP cation channel 3)
- P2RX1 (purinergic receptor P2X 1)
- P2RX2 (purinergic receptor P2X 2)
- P2RX3 (purinergic receptor P2X 3)
- P2RX4 (purinergic receptor P2X 4)
- P2RX6 (purinergic receptor P2X 6)
- P2RX7 (purinergic receptor P2X 7)
- PIEZO1 (piezo type mechanosensitive ion channel component 1)
- PKD1L3 (polycystin 1 like 3, transient receptor potential channel interacting)
- ROMO1 (reactive oxygen species modulator 1)
- SCN2A (sodium voltage-gated channel alpha subunit 2)
- SCN8A (sodium voltage-gated channel alpha subunit 8)
- SCN9A (sodium voltage-gated channel alpha subunit 9)
- SLC29A4 (solute carrier family 29 member 4)
- SLC30A9 (solute carrier family 30 member 9)
- SLC41A3 (solute carrier family 41 member 3)
- SLC47A1 (solute carrier family 47 member 1)
- SLC5A4 (solute carrier family 5 member 4)
- TMEM150C (transmembrane protein 150C)
- TMEM43 (transmembrane protein 43)
- TMEM63A (transmembrane protein 63A)
- TMEM63B (transmembrane protein 63B)
- TMEM63C (transmembrane protein 63C)
- TPCN1 (two pore segment channel 1)
- TRPM1 (transient receptor potential cation channel subfamily M member 1)
- TRPM4 (transient receptor potential cation channel subfamily M member 4)
- TRPM8 (transient receptor potential cation channel subfamily M member 8)
- ZACN (zinc activated ion channel)

Genes annotated directly: involved in, IBA (4):
CNGA1, CNGA2, CNGA4, TRPM7
